Organism: Caenorhabditis elegans
Source: Gene Ontology annotations
Aspect: biological process
Evidence codes: IMP mutant phenotype

Genes annotated directly (1):
- mex-3 (Growth-regulating factor;K Homology domain-containing protein): involved in, IMP PMID:8861905

Further genes annotated to more specific terms (2):
- spg-20
- ccm-3 (Programmed cell death protein 10 homolog)

GO term: organelle inheritance
The partitioning of organelles between daughter cells at cell division.
Identifier: GO:0048308
Parent terms: is a organelle organization
Child terms with annotated genes: peroxisome inheritance (1); Golgi inheritance (1)
